# Ube2n

Organism: Mus musculus
Source: miEAA, miRTarBase mature

microRNAs (12):
mmu-miR-804, mmu-miR-149-5p, mmu-miR-1195, mmu-miR-665-3p, mmu-miR-1928, mmu-miR-222-3p, mmu-miR-221-3p, mmu-miR-3060-3p, mmu-miR-181a-5p, mmu-miR-376c-3p, mmu-miR-15a-5p, mmu-miR-3089-5p
